Relations of Homo sapiens DMRT2 in curated interaction databases, through Pathway Commons

DMRT2 interacts with MAGED1 (IntAct/BioGRID) [PMID 32296183]; RHOU (BioGRID) [PMID 26598620]; TLE5 (IntAct/BioGRID) [PMID 32296183].